Organism: Homo sapiens
Source: ChEA3 tissue library, pancreas
Content: genes co-expressed with the factor in samples of this tissue

Co-expressed genes (300):
CCHCR1, GTSE1, LIG1, INCENP, IQGAP3, FAM111A, TACC3, DDX27, PIF1, CHAF1A, ARHGAP11B, TCF19, MKI67, FANCI, NUP62, PRR11, STYK1, E2F1, ATF6B, LY6K, BRD9, KIF18B, MVD, PKMYT1, PLCB3,
TONSL, CENPE, LPCAT2, WDR62, PAQR4, ESPL1, ATAD2, FAM111B, AXL, ATAD5, CEP250, SLC29A2, HOXB6, TICRR, DDX11, POLE, HOXC9, CENPF, DTX2, DHX16, MTHFD1, CCNF, E2F8, SEPTIN9, CDT1,
CNOT3, PTBP1P, ARHGAP23, MYOF, POLR1G, FOXM1, DBF4B, RP11-22B23.1, DCBLD2, TCOF1, RCCD1, DNMT1, MCM5, GEN1, KRT8P39, TGM2, TEDC1, DDX12P, HOXA10, EZR, CIT, FANCA, POLQ, ATG16L1, TROAP,
RPS6KA4, RHOF, TOP2A, ACSS2, EHMT2, TMEM139, CDC6, MYO19, E2F7, MEAK7, AC013268.3, POLD1, PRC1, TK1, SNX8, PCSK9, PPARG, NSD2, CRIP1, VARS1, KIFC1, PLK1, NRM, RNPEP, NFATC2IP,
ZNF341, RARG, SART1, SLC25A10, CTAGE3P, MORC2, GTPBP3, SLC16A3, HROB, MSH5, CCDC137, RBMS2, ACSF2, FBXL6, CCNO, TEDC2, MYBL2, HFE, HCG4B, MCM4, MTBP, CEP72, ZFP41, NAPRT, SMC4,
TBL3, RP11-989E6.13, ASPM, ZBTB12, AC124944.4, KNOP1, SPC24, KNTC1, DSN1, NUP85, MCM3, IL18, SIM2, RP11-551L14.8, DOCK5, ZNF787, MAZ, ZBTB45P2, ANKRD29, KIF22, LRRC45, SMPD4, DIAPH3, SLC52A3, IFNWP19,
ZBTB45P1, MCM8, RPUSD1, CEP131, C6orf132, CEP152, AFAP1, ABCF1, HOXB7, CKAP2L, PFKP, GFUS, SARS2, NCAPH2, OSBPL3, GTF2H4, PEDS1, SAPCD2, ATAD3A, UPK2, HOXC8, FBXL18, ALDH1A3, CANT1, ADGRF1,
LASP1, BRCA2, FOXC1, TAP2, TRIM65, ADAM15, EPHA2, LBHD1, MSL3B, SULT1A3, GRWD1, CCDC85C, ARHGEF39, CDCA7L, GATA3, LIMK1, TRIM15, MGME1, POLA2, SLC45A3, PRRC2A, TOMM40, DNMBP, BMAL2, QPCTL,
NCAPH, NDE1, MCM10, POLD3, E2F2, CRABP2, EMC3-AS1, EZH2, RP11-1166P10.1, TRIM28, BLM, RP11-40F6.1, ITGA6, RACGAP1, KIF23, MYO1E, KAZALD1, RUVBL2, BOP1, GINS1, NECAB3, BDNF, ST6GALNAC1, SNRPA, SMC2,
PUS1, SNX5, IL9RP3, ANKS6, ADAM8, CLN6, RAD54L, ALDH3B1, AKAP1, HOXB3, SRRT, CIP2A, HRCT1, ACTN4, RRP1, RUSC1, OTX1, LGALS9B, C19orf33, LMNA, ZC3H18, SAPCD1, RCOR1, UHRF1, MILR1,
NCAPG2, MBOAT1, PACSIN3, CCDC150, LBX2, MTG2, PXN, TRIM31, ZNF707, BIK, SAMD10, ENTREP3, SPATS2L, PYCR3, DPRXP4, ZNF488, HCG9P5, ARMC7, HOXB5, TRIM26, IQANK1, KNL1, AHNAK2, OR8R1P, PPAN,
TMEM143, CAPN1, ACTMAP, CREG2, GALE, RANGAP1, DUTP2, WIPF2, MYEOV, RP3-391O22.3, TTF2, ALDH16A1, MT-ND4, BCL9L, AC112229.1, CPNE1, FANCG, EIF2S2P2, EXO1, KIF11, ACER3, SLC9A2, LRRC71, CAV2, SPAG5

Transcription factor: HOXA6 (homeobox A6)
